microRNA set: Growth Disorders
Species: Homo sapiens
Database: miEAA, HMDD precursor

microRNAs (3):
- hsa-mir-21
- hsa-mir-122
- hsa-mir-503
